Breast_Troester06_25genes-up-sham-ZR75-1
Homo sapiens, GeneSigDB

25 positive significant genes in sham-treated ZR-75-1 cells removed AGI_HUM1_OLIGO from probe id column  splitted right column into Description and GeneBank/RefSeq Id

Tissue: Breast
Study organism: Human
Platform: Agilent_Human1A
Source paper: PMID 17150101, TableS1j1

Genes (20):
SCGB1D2, TUSC3, PLA2G2A, NET1, S100P, FUCA1, KLF5, AL359259.1, KLF2, VOPP1, HGSNAT, DUSP1, SCGB2A2, H1-2, LFNG, LILRA2, SOSTDC1, SCNN1A, UBE2E3, CAPN9
